Gene set: TE-11
Species: Homo sapiens
Database: Harmonizome dataset Sanger Dependency Map Cancer Cell Line Proteomics
Description: cell line derived from Esophageal Squamous Cell Carcinoma Tumour (Cell Model Passports, SIDM00348)
Link: https://cellmodelpassports.sanger.ac.uk/passports/SIDM00348
Set type: cell line
Association: gene-cell line associations by differential expression of genes across cell lines
Measurement: protein expression by mass spectrometry

Higher abundance (99):
ASCL4, CWC15, CSNK1D, TMOD1, GNAT2, RCC1, OXA1L, PRPF19, ZDHHC5, DUSP9, JAGN1, PUM3, APOB, FAM89A, RBM27, ARHGEF17, MTFR1L, PTGR1, TBL1XR1, ATP1B3, ADISSP, GPN1, COIL, TREX1, RAP2B,
ERMP1, IGHMBP2, AHSG, HSCB, SIN3A, NUP133, CISD1, LOC101927523, MYO7A, ZBP1, MFN2, C1orf35, FMR1, TRABD, PRR14, EMC4, SLC7A5, TACO1, ADGB, FAM162A, NUP85, MRGPRG-AS1, CDC5L, IK, EBAG9,
TNPO2, RFFL, EPPK1, TMEM43, CSNK1A1, ZMYND8, AKR7A3, TTI1, SERF2, NUP153, TAMM41, RECQL, PABPN1, TRAFD1, PPFIA1, CHCHD6, KRT13, ECSIT, GLE1, L2HGDH, KTN1, NOLC1, CUL4A, ATAD1, SCRIB,
MPI, SNW1, TCOF1, SLC3A2, AAAS, HTATIP2, KRT5, CTDSPL2, CTNND1, ZFP91, G6PD, TYSND1, SPTBN2, INCENP, ABCC1, BEX4, SYNE1, KRT4, RBM22, IGF1R, ATF7IP, ATAD2, AHCTF1, MPPE1

Lower abundance (99):
ABHD17B, ACSS1, AKAP12, AKAP17A, ANKLE1, ANXA10, AP3B1, AP3S1, APC2, ATP2B3, ATP6V1F, ATP6V1H, BDH2, C11orf58, CALHM2, CAMKK2, CCDC106, CDK11B, CDK5, COL10A1, CPNE3, CUL4B, DBNL, DDX56, DHFR,
DNAAF10, DNLZ, ECHDC1, EIF1, EIF2B1, EPB41L2, FAAH, FAM50A, FGD4, FKBP15, GALM, GMFB, GPR82, GSE1, HAGH, HESX1, HNRNPLL, HSP90AB4P, HSPBAP1, ICAM1, ICAM3, KLC1, KLRG2, LAMA2, LAMTOR2,
LIG4, MAPK14, MEA1, MIR513A1, MTFR1, MVD, MZB1, NBN, NFIC, NOL7, NUMBL, OTUD4, OTULIN, PBDC1, PDCD2, PGM1, PGM5, PRMT1, RAD23A, RBM3, RMDN1, RMND5A, RNF220, RP2, RSL1D1,
RWDD4, SCOC, SETD2, SETD7, SLC27A1, SLC44A2, SMAP1, SMS, SMYD3, SNX3, SRPK2, SUGT1, THOP1, TMSB10, TP53RK, TRIM24, TUBB6, UBE2C, UTP14A, UTP6, UTRN, WAS, XPNPEP1, XPO7
